mismatched DNA binding
Candida dubliniensis CD36, Gene Ontology annotations

Binding to a double-stranded DNA region containing one or more mismatches.

Identifier: GO:0030983
Synonyms: mispair binding; mispaired DNA binding
Parent terms: is a double-stranded DNA binding
Aspect: molecular function
Evidence codes: IEA electronic annotation

Genes annotated directly: enables, IEA (9):
- CD36_28600 (uncharacterized protein)
- CD36_28780 (DNA 5'-adenosine monophosphate hydrolase)
- CD36_29420 (mismatch repair ATPase)
- CD36_42680 (MutS family protein)
- MLH1 (mismatch repair ATPase)
- MSH2 (mismatch repair ATPase)
- MSH4 (MutS family protein)
- MSH6 (mismatch repair ATPase)
- PMS1 (ATP-binding mismatch repair protein)
